# Akinesia

Organism: Homo sapiens
Source: Harmonizome dataset DisGeNET Gene-Disease Associations
Set type: disease
Association: gene-disease associations curated from genetic association studies
Measurement: genetic association by data aggregation from genome-wide association and other genetic association studies

Inability to initiate changes in activity or movement and to perform ordinary volitional movements rapidly and easily. (Human Phenotype Ontology, HP_0002304)

Genes (43):
- ATP13A2 (ATPase cation transporting 13A2)
- CHRNA1 (cholinergic receptor nicotinic alpha 1 subunit)
- CHRND (cholinergic receptor nicotinic delta subunit)
- CHRNG (cholinergic receptor nicotinic gamma subunit)
- CNTN1 (contactin 1)
- DNAJC13 (DnaJ heat shock protein family (Hsp40) member C13)
- DNAJC6 (DnaJ heat shock protein family (Hsp40) member C6)
- DNM2 (dynamin 2)
- DOK7 (docking protein 7)
- EEF1A2 (eukaryotic translation elongation factor 1 alpha 2)
- EIF4G1 (eukaryotic translation initiation factor 4 gamma 1)
- ERBB3 (erb-b2 receptor tyrosine kinase 3)
- FGF14 (fibroblast growth factor 14)
- FLVCR2 (FLVCR choline and putative heme transporter 2)
- GBA1 (glucosylceramidase beta 1)
- GBE1 (1,4-alpha-glucan branching enzyme 1)
- GFAP (glial fibrillary acidic protein)
- GIGYF2 (GRB10 interacting GYF protein 2)
- LRRK2 (leucine rich repeat kinase 2)
- MAPT (microtubule associated protein tau)
- MUSK (muscle associated receptor tyrosine kinase)
- MYOD1 (myogenic differentiation 1)
- NUP88 (nucleoporin 88)
- PANK2 (pantothenate kinase 2)
- PDSS2 (decaprenyl diphosphate synthase subunit 2)
- PINK1 (PTEN induced kinase 1)
- PITX3 (paired like homeodomain 3)
- PODXL (podocalyxin like)
- POLG (DNA polymerase gamma, catalytic subunit)
- PRKN (parkin RBR E3 ubiquitin protein ligase)
- RAPSN (receptor associated protein of the synapse)
- RYR1 (ryanodine receptor 1)
- SLC6A3 (solute carrier family 6 member 3)
- SNCA (synuclein alpha)
- SPG11 (SPG11 vesicle trafficking associated, spatacsin)
- SYNJ1 (synaptojanin 1)
- TH (tyrosine hydroxylase)
- TMEM240 (transmembrane protein 240)
- TPO (thyroid peroxidase)
- TRPV4 (transient receptor potential cation channel subfamily V member 4)
- VPS13C (vacuolar protein sorting 13 homolog C)
- VPS35 (VPS35 retromer complex component)
- ZC4H2 (zinc finger C4H2-type containing)

Link: https://www.disgenet.org/browser/0/1/0/C0085623
